# BATF3 (basic leucine zipper ATF-like transcription factor 3)

Organism: Homo sapiens
Source: RegNetwork

Targets (3):
ATF3, CEBPE, PGR
